Organism: Homo sapiens
Source: DoRothEA, low-confidence levels D and E
Confidence scale: A (highest, curated) to E (lowest, predicted from motifs or co-expression)

Confidence E, positive mode of regulation (94):
PDE8A ARHGAP32 CCNJL C2orf72 TEKT2 FAM86B1 PRELID2 TCF7 DNAI4 MGAT4B TRAM2 RFX8 PTX3 CRACD CBLB PLCH1 FERMT1 COX6B2 CDH1 SPATA6L SPPL2B SMIM5 ARHGAP39 TTLL9 PLEKHA7
DAPK2 TNFSF15 MYO1B ABL2 TRPM4 TRPV3 BICD1 SLITRK1 ANKDD1B PPIP5K1 MYO19 IGF2BP2 FEM1C FAR1 COL25A1 ENTPD2 MST1 EPHA10 MAPK15 CLDN4 SPOCD1 CD276 RGMB DRC12 DTX4
FAAH PLPP5 PPFIBP2 ACY1 GLIS3 NAV2 ARHGEF16 RAP1GAP PODXL2 ANKLE2 MICAL1 TMC7 FAM221B SOX6 ACAD10 IFNB1 COL11A2 ANKRD28 CA12 POU1F1 MICALL2 MBOAT1 GSTK1 DOC2A PROM2
SH2D4A TWIST1 SAMD5 SNORC GAS2L3 CRYM SNAI1 PRDM16 ADCY6 RTKN FSAF1 LAMA1 CCDC125 SOX4 SH3GLB2 MROH1 DNAAF1 CARD10 P2RY1

Transcription factor: HMGA2 (high mobility group AT-hook 2)
